HP_EPISODIC_RESPIRATORY_DISTRESS
Homo sapiens, MSigDB 2026.2.Hs, Human Phenotype Ontology

Episodic respiratory distress

Exact source: HP:0004885

Members (11):
MT-ND1, MT-ND6, MT-TV, MT-TK, MT-TW, MT-ND5, MT-ATP6, MT-ND3, MT-TL1, MT-ND4, MT-ND2
